Organism: Homo sapiens
Source: ChEA3, ARCHS4 co-expression library
Content: the 300 genes whose expression follows the factor's most closely across public RNA-seq samples

Co-expressed genes (300):
RHOV, ELK2AP, CCT4, IGKV2-36, MTHFD2, CCT6A, CCT2, CCT3, RAN, NAA50, E2F6P1, PDIA6, RNF139, CCT5, RCN2, YRDC, CCRL2, GPAT3, KMO, GLRX3, UBE2N, STK32B, IL36G, CYCS, CHCHD2,
SERPINB2, VN1R87P, TMEM38B, IGKJ2, GRWD1, SNRPB, ILF2, AKNA, CXCL8, NRAS, ARHGDIB, TNFAIP6, GTPBP4, EIF5, HSPD1, UBA2, EIF1B, MRPL15, CSE1L, STAT6, ADRM1, PSMA6, PTGES3, TCP1, KRT8P50,
PRDX1, PRMT5, HNRNPF, PSMD14, MRPL3, TLE5, TXNIP, PSMD8, PTK2B, LSP1, SLC3A2, ARHGAP45, RANBP1, AEN, DAZL, AZIN1, MVP, PRELID2P1, POP7, CCDC88B, UPF3AP3, RPSA, C1QBP, TM4SF19-DYNLT2B, NIP7,
EMC6, PRDX4, HCLS1, PSPH, GCSH, TOMM22, CCT7, EVI2B, ARHGEF1, NDUFAB1, PHB1, SIPA1, XRCC6, LAPTM4B, LENG8, ARL8B, MINK1, PSMA7, TBC1D10C, RHEB, MSH2, FH, DCAF4L2, RRM2, TIFA,
BID, ABCD3, LYSET, SAE1, EIF1AX, DCAF13, TIMM17A, GPSM3, PPP1R8, CTPS1, MRPL11, ADGRE5, YPEL3, NOLC1, INPP5D, WIPF1, PSMG1, SUN2, TFB2M, MAGEB2, GNAI2, CCDC86, PPIL1, CDC25A, BTN3A1,
DNAJB9, PSMD6, ODC1, CORO1A, LRPPRC, PSMA4, ARAP1, CD37, HLA-E, CXCL3, DEF6, MYBL2, TMC8, AHCY, MAPK8IP3, DCUN1D5, MRTO4, WAS, FMNL1, HSD17B10, ATP6V0B, TRIAP1, PPP1R9B, ARHGAP4, COMMD5,
EIF3J, LIMD2, MYO1F, SLC25A3, TMX2, NME1, RRP9, RMND5B, PARVG, CDCA5, PSMD2, UCHL3, UTP18, NUDC, PRPF4, MYO15B, CALCOCO1, CBX2, NOP16, EFHD2, JAGN1, PYCR1, PSMA1, GRPEL1, RAC2,
PSMB1, TRANK1, OLA1, OXCT2, SQLE, GRK2, KCTD15, NLRP1, MTCH2, UBA7, PLCB2, KLF2, CBX3, FEN1, PPIF, ZBTB4, CCT8, TPT1P13, UNG, RAB4A, GLA, GSTO1, ATG16L2, PAPOLG, CDC6,
DTYMK, RAMAC, ZSCAN5B, RUMY4, NAP1L1, GSDMD, PSMA3, ICAM3, ARHGAP30, HNRNPC, VDAC2, CENPN, TRMT6, DGKZ, CENPA, ABR, RASSF2, HCCS, DDX21, PANX1, SASH3, ERH, DPM1, EXO1, TSPY6P,
WDR77, CENPH, TOMM5, PA2G4, SPOCK2, PCNA, MAPRE1, PTPRC, RACGAP1, FYB1, IQSEC1, RNF166, CENPV, MRPL12, GMNN, EIF4A3, TRMT10C, OIP5, PSMB7, RASGRP2, SSH2, R3HDM2, STK10, CEP85, PSMC1,
DRG1, RASAL3, CBX7, ZBTB7B, WDTC1, GMFG, RPF2, LRP10, MTX2, LYPLA1, TPRX1, APBB1IP, ARRB2, LSM4, CCDC117, ARHGAP27, ARHGAP25, TTC4, CDCA4, ADSL, LUZP4, DOCK8, RAB5CP2, IFITM2, PIK3CD,
RPLP0, TMC6, HLA-A, VAMP2, SLC2A6, CSDE1, JAML, PCNPP3, PSD4, USP1, SORL1, MLLT6, RBM8A, STOML2, EIF3I, PHKA1, SFR1, ATP6V1G1, SLC35B1, BRIX1, NME2, PSMA5, B2M, KIAA0513, GARS1

Transcription factor: E2F6 (E2F transcription factor 6)
